Organism: Homo sapiens
Source: Probes & Drugs

Targets (10):
- AXL (AXL receptor tyrosine kinase): cellular pActivity 6.35
- CSF1R (colony stimulating factor 1 receptor): biochemical pActivity 5.91
- DMPK (DM1 protein kinase): biochemical pActivity 5.86
- EPHA7 (EPH receptor A7): biochemical pActivity 6.18
- FLT3 (fms related receptor tyrosine kinase 3): biochemical pActivity 6.62
- MAP3K10 (mitogen-activated protein kinase kinase kinase 10): biochemical pActivity 5.29
- MAP3K12 (mitogen-activated protein kinase kinase kinase 12): inhibitor; biochemical pActivity 9.77; cellular pActivity 8.29
- MAP3K13 (mitogen-activated protein kinase kinase kinase 13): cellular pActivity 6.92
- MAP3K9 (mitogen-activated protein kinase kinase kinase 9): biochemical pActivity 5.46
- NTRK1 (neurotrophic receptor tyrosine kinase 1): biochemical pActivity 6.42

Compound: GNE-8505
